Organism: Homo sapiens
Source: Harmonizome dataset GO Molecular Function Annotations 2023
Set type: molecular function
Association: gene-molecular function associations from curated gene annotations
Measurement: association by literature curation

Genes (24):
- AANAT (aralkylamine N-acetyltransferase)
- ASPNAT (aspartate N-acetyltransferase)
- ATAT1 (alpha tubulin acetyltransferase 1)
- CREBBP (CREB binding lysine acetyltransferase)
- EP300 (EP300 lysine acetyltransferase)
- ESCO1 (establishment of sister chromatid cohesion N-acetyltransferase 1)
- ESCO2 (establishment of sister chromatid cohesion N-acetyltransferase 2)
- GNPNAT1 (glucosamine-phosphate N-acetyltransferase 1)
- HGSNAT (heparan-alpha-glucosaminide N-acetyltransferase)
- KAT2B (lysine acetyltransferase 2B)
- NAA10 (N-alpha-acetyltransferase 10, NatA catalytic subunit)
- NAA50 (N-alpha-acetyltransferase 50, NatE catalytic subunit)
- NAA80 (N-alpha-acetyltransferase 80, NatH catalytic subunit)
- NAGS (N-acetylglutamate synthase)
- NAT1 (N-acetyltransferase 1)
- NAT10 (N-acetyltransferase 10)
- NAT14 (N-acetyltransferase 14 (putative))
- NAT2 (N-acetyltransferase 2)
- NAT8 (N-acetyltransferase 8 (putative))
- NAT8B (N-acetyltransferase 8B (putative, gene/pseudogene))
- SAT1 (spermidine/spermine N1-acetyltransferase 1)
- SATL1 (spermidine/spermine N1-acetyl transferase like 1)
- SLC38A2 (solute carrier family 38 member 2)
- SMARCE1 (SWI/SNF related BAF chromatin remodeling complex subunit E1)

Gene list: N-acetyltransferase activity
Catalysis of the transfer of an acetyl group to a nitrogen atom on the acceptor molecule. (Gene Ontology, GO_0008080)
Link: http://amigo.geneontology.org/amigo/term/GO:0008080
